Organism: Danio rerio
Source: ZFIN single-gene phenotypes, by affected structure or process
Aspect: biological process

Genes whose perturbation gives this phenotype (1):
- setb (SET nuclear proto-oncogene b): (disrupted) WT + MO2-setb ZDB-PUB-161025-42; (disrupted) WT + CRISPR1-setb ZDB-PUB-161025-42; (disrupted) WT + MO3-setb ZDB-PUB-161025-42

Further genes annotated to more specific terms (82):
- ackr3a (atypical chemokine receptor 3a)
- ackr3b (atypical chemokine receptor 3b)
- adgrg6 (adhesion G protein-coupled receptor G6)
- aldh1a2 (aldehyde dehydrogenase 1 family, member A2)
- aldh1l1 (aldehyde dehydrogenase 1 family, member L1)
- anos1a (anosmin 1a)
- apc (APC regulator of WNT signaling pathway)
- bace1 (beta-secretase 1)
- cacna1da (calcium voltage-gated channel subunit alpha1 Da)
- cdh23 (cadherin related 23)
- cdh4 (cadherin 4, type 1, R-cadherin (retinal))
- cxcl12a (C-X-C motif chemokine ligand 12a)
- cxcr4b (C-X-C motif chemokine receptor 4b)
- eif2b3 (eukaryotic translation initiation factor 2B subunit gamma)
- eif4a1a (eukaryotic translation initiation factor 4A1A)
- emx2 (empty spiracles homeobox 2)
- epcam (epithelial cell adhesion molecule)
- esr1 (estrogen receptor 1)
- etf1b (eukaryotic translation termination factor 1b)
- ext2 (exostosin glycosyltransferase 2)
- eya4 (EYA transcriptional coactivator and phosphatase 4)
- f11r.1 (F11 receptor, tandem duplicate 1)
- fbxo5 (F-box protein 5)
- fgf10a (fibroblast growth factor 10a)
- gata4 (GATA binding protein 4)
- gnb1a (G protein subunit beta 1a)
- gpc4 (glypican 4)
- hdac1 (histone deacetylase 1)
- hdac3 (histone deacetylase 3)
- hmx3a (H6 family homeobox 3a)
- hoxb8a (homeobox B8a)
- il17rd (interleukin 17 receptor D)
- ildr1b (immunoglobulin like domain containing receptor 1b)
- insm1a (INSM transcriptional repressor 1a)
- itchb (itchy E3 ubiquitin protein ligase b)
- itga8 (integrin subunit alpha 8)
- kif15 (kinesin family member 15)
- kifbp (kinesin family binding protein)
- kremen1 (kringle containing transmembrane protein 1)
- lef1 (lymphoid enhancer binding factor 1)
- lmln (leishmanolysin like peptidase)
- mcf2lb (mcf.2 cell line derived transforming sequence-like b)
- mcm7 (minichromosome maintenance complex component 7)
- med12 (mediator complex subunit 12)
- mib1 (MIB E3 ubiquitin protein ligase 1)
- mmp25b (matrix metallopeptidase 25b)
- ndrg2 (NDRG family member 2)
- ndrg4 (NDRG family member 4)
- neurod1 (neuronal differentiation 1)
- neurog1 (neurogenin 1)
- ngfrb (nerve growth factor receptor b)
- nrg1 (neuregulin 1)
- nsfa (N-ethylmaleimide-sensitive factor a)
- ntrk2b (neurotrophic tyrosine kinase, receptor, type 2b)
- pcdh15a (protocadherin-related 15a)
- pcsk5a (proprotein convertase subtilisin/kexin type 5a)
- pho (phoenix)
- prnprs3 (prion protein, related sequence 3)
- prpf4 (pre-mRNA splicing tri-snRNP complex factor PRPF4)
- prps1a (phosphoribosyl pyrophosphate synthetase 1A)
- rpa1 (replication protein A1)
- rps20 (ribosomal protein S20)
- rspo3 (R-spondin 3)
- s1pr2 (sphingosine-1-phosphate receptor 2)
- sec61a1a (SEC61 translocon subunit alpha 1a)
- sec63 (SEC63 homolog, protein translocation regulator)
- sema3d (sema domain, immunoglobulin domain (Ig), short basic domain, secreted, (semaphorin) 3D)
- sh3pxd2aa (SH3 and PX domains 2Aa)
- shroom3 (shroom family member 3)
- slc12a5b (solute carrier family 12 member 5b)
- slc17a8 (solute carrier family 17 member 8)
- slc7a6os (solute carrier family 7 member 6 opposite strand)
- snrnp25 (small nuclear ribonucleoprotein 25)
- snrnp48 (small nuclear ribonucleoprotein 48 (U11/U12))
- src (SRC proto-oncogene, non-receptor tyrosine kinase)
- sulf1 (sulfatase 1)
- taf5 (TAF5 RNA polymerase II, TATA box binding protein (TBP)-associated factor)
- tcf15 (transcription factor 15)
- tgfb1a (transforming growth factor, beta 1a)
- tmie (transmembrane inner ear)
- tnfrsf19 (tumor necrosis factor receptor superfamily, member 19)
- wnk1b (WNK lysine deficient protein kinase 1b)

Phenotype: lateral line system development
The process whose specific outcome is the progression of the lateral line system over time, from its formation to the mature structure. The lateral line system is a network of sensory organs (neuromasts) and lateral line nerves located superficially on the skin or just under the skin in fluid-filled canals on the head and body of all fishes and most amphibians. The lateral line system develops from cranial ectodermal placodes situated between the eye and ear.
Identifier: GO:0048925
Parent terms: is a sensory system development
Child terms with annotated genes: mechanosensory lateral line system development (58); lateral line development (70); lateral line nerve development (14); anterior lateral line system development (2); posterior lateral line system development (57)
